STK24 (serine/threonine kinase 24)
Homo sapiens, KEA3, Cheng.PPI library

Content: binding partners compiled by Cheng and colleagues

Interacting proteins (48):
AHSA1, APOD, CASP3, CASP7, CASP8, CCT2, CCT3, CCT4, CCT5, CCT6A, CCT7, CCT8, CTTNBP2, CTTNBP2NL, DDX5, DSP, ELAVL1, EWSR1, FABP5, FGFR1OP2, G3BP2, HNRNPA3, HNRNPH3, JPH3, MATR3,
MCC, MOB4, NEDD4, PDCD10, PDCD6IP, PPP2CA, PPP2CB, PPP2R1A, PPP2R1B, SIKE1, SLMAP, STK25, STK38L, STRN, STRN3, STRN4, SUMO1, SUMO2, SUMO3, TCP1, TRAF3IP3, VAV2, ZBTB24
